Tubulin-tyrosine ligase/Tubulin polyglutamylase
Homo sapiens, Harmonizome dataset InterPro Predicted Protein Domain Annotations

Link: https://www.ebi.ac.uk/interpro/entry/IPR004344
Set type: protein domain
Association: protein-protein domain associations by sequence similarity to domain signatures
Measurement: association by computational motif search

Genes (12):
- TTLL5 (tubulin tyrosine ligase like 5)
- TTLL12 (tubulin tyrosine ligase like 12)
- TTLL10 (tubulin tyrosine ligase like 10)
- TTL (tubulin tyrosine ligase)
- TTLL4 (tubulin tyrosine ligase like 4)
- TTLL6 (tubulin tyrosine ligase like 6)
- TTLL3 (tubulin tyrosine ligase like 3)
- TTLL2 (tubulin tyrosine ligase like 2)
- TTLL1 (TTL family tubulin polyglutamylase complex subunit L1)
- TTLL9 (tubulin tyrosine ligase like 9)
- TTLL11 (tubulin tyrosine ligase like 11)
- TTLL7 (tubulin tyrosine ligase like 7)
